Set: leprosy
Species: Homo sapiens
Database: Harmonizome dataset GWASdb SNP-Disease Associations
Description: A chronic granulomatous infection caused by MYCOBACTERIUM LEPRAE. The granulomatous lesions are manifested in the skin, the mucous membranes, and the peripheral nerves. Two polar or principal types are lepromatous and tuberculoid. (Experimental Factor Ontology, EFO_0001054)
Link: http://jjwanglab.org/gwasdb/gwasdb2/gwasdb2/go_trait/DOID:1024
Set type: disease
Association: gene-disease associations by manual GWAS curation
Measurement: genetic association by data aggregation from genome-wide association and other genetic association studies

Genes (25):
- LACC1 (laccase domain multifunctional purine nucleosidase 1)
- CCDC122 (coiled-coil domain containing 122)
- TNFSF15 (TNF superfamily member 15)
- RIPK2 (receptor interacting serine/threonine kinase 2)
- FILIP1 (filamin A interacting protein 1)
- HLA-DQB1 (major histocompatibility complex, class II, DQ beta 1)
- HLA-C (major histocompatibility complex, class I, C)
- HLA-DRA (major histocompatibility complex, class II, DR alpha)
- HLA-DOB (major histocompatibility complex, class II, DO beta)
- MATN4 (matrilin 4)
- TAP2 (transporter 2, ATP binding cassette subfamily B member)
- ALS2CL (ALS2 C-terminal like)
- SEPHS1 (selenophosphate synthetase 1)
- ARHGEF28 (Rho guanine nucleotide exchange factor 28)
- DHDDS (dehydrodolichyl diphosphate synthase subunit)
- SH3GL2 (SH3 domain containing GRB2 like 2, endophilin A1)
- C6orf15 (chromosome 6 open reading frame 15)
- RPS6KA4 (ribosomal protein S6 kinase A4)
- UPP2 (uridine phosphorylase 2)
- CDC42BPG (CDC42 binding protein kinase gamma)
- VARS2 (valyl-tRNA synthetase 2, mitochondrial)
- IL23R (interleukin 23 receptor)
- GNG2 (G protein subunit gamma 2)
- GALNT15 (polypeptide N-acetylgalactosaminyltransferase 15)
- NOD2 (nucleotide binding oligomerization domain containing 2)
